Organism: Danio rerio
Source: Gene Ontology annotations
Aspect: cellular component
Further genes annotated only to more specific terms: 2406
Evidence codes: IBA biological aspect of ancestor; IDA direct assay; IEA electronic annotation; IPI physical interaction; ISS sequence or structural similarity

Genes annotated directly (17):
- bmal1a (basic helix-loop-helix ARNT like 1a): part of, IDA PMID:15591021
- clocka (clock circadian regulator a): part of, IDA PMID:15591021
- cpeb1b (cytoplasmic polyadenylation element binding protein 1b): part of, IPI with zar1 PMID:27913641
- eif4enif1 (eukaryotic translation initiation factor 4E nuclear import factor 1): part of, IPI with zar1 PMID:27913641
- gdf3 (growth differentiation factor 3): part of, IPI with ndr2 PMID:29140251; IPI with ndr1 PMID:29140251
- hnrnpa1b (heterogeneous nuclear ribonucleoprotein A1b): part of, IPI with rpl22 PMID:28076796
- hsp90ab1 (heat shock protein 90 alpha family class B member 1): part of, IBA
- mettl21a (methyltransferase 21A, HSPA lysine): part of, IBA
- mib1 (MIB E3 ubiquitin protein ligase 1): part of, IPI with epb41l5 PMID:21262462
- prdx1 (peroxiredoxin 1): part of, IPI with tlr4ba PMID:29518406
- rbbp5 (retinoblastoma binding protein 5): part of, IPI with wdr5, upf3a PMID:30944473
- tlr4ba (toll-like receptor 4b, duplicate a): part of, IPI with prdx1 PMID:29518406
- upf3a (UPF3A regulator of nonsense mediated mRNA decay): part of, IPI with wdr5, rbbp5 PMID:30944473; IEA
- vcpkmt (valosin containing protein lysine (K) methyltransferase): part of, IBA
- vtg4 (vitellogenin 4): part of, IPI with zar1 PMID:27913641
- wdr5 (WD repeat domain 5): part of, IPI with rbbp5, upf3a PMID:30944473
- zar1 (zygote arrest 1): part of, IPI with vtg4 PMID:27913641; IPI with pabpc1l PMID:27913641; IPI with eif4enif1 PMID:27913641; IPI with cpeb1b PMID:27913641

Genes annotated directly: part of, IEA (37):
abcc8, polrmt, ltbp3, mier2, cd2ap, mier3a, ncor1, chrna3, apc, casp20, mier1b, bcl10, eef1e1, hdac1, abcc8b, erlin1, chd3, apc2, ncor2, ppp2r1ba, mier3b, sdf2l1, casp22, upf3b, pdha1a,
kat5b, stau1, pdha1b, dmd, ern2, sin3aa, cd44b, comp, cacna1fb, erlin2, abcc9, sin3ab

Genes annotated directly: part of, ISS (5):
- tbx5a (T-box transcription factor 5a)
- cfap263 (cilia and flagella associated protein 263)
- slc51a (solute carrier family 51 member A)
- lhx1a (LIM homeobox 1a)
- lmo2 (LIM domain only 2 (rhombotin-like 1))

GO term: protein-containing complex
A stable assembly of two or more macromolecules, i.e. proteins, nucleic acids, carbohydrates or lipids, in which at least one component is a protein and the constituent parts function together.
Identifier: GO:0032991
Synonyms: macromolecular complex; macromolecule complex; protein containing complex
Parent terms: is a cellular_component
Child terms with annotated genes: HIR complex (1); condensin complex (6); origin recognition complex (4); gamma-tubulin complex (4); inner kinetochore (1); outer kinetochore (9); Prp19 complex (5); radial spoke (4); radial spoke head (1); stereocilia ankle link complex (1); collagen trimer (14); DNA replication factor C complex (2); transcription regulator complex (186); hemoglobin complex (4); proteasome regulatory particle (7); eukaryotic translation initiation factor 2 complex (2); eukaryotic translation initiation factor 3 complex (15); eukaryotic translation elongation factor 1 complex (2); nascent polypeptide-associated complex (2); troponin complex (14); microtubule associated complex (76); Arp2/3 protein complex (2); spectrin (4); cohesin complex (12); F-actin capping protein complex (1); proteasome regulatory particle, base subcomplex (4); proteasome regulatory particle, lid subcomplex (3); prefoldin complex (2); myosin complex (60); proteasome core complex, beta-subunit complex (3); immunoglobulin complex (5); proteasome accessory complex (7); junctional membrane complex (3); intraciliary transport particle (17); intraciliary transport particle A (6); intraciliary transport particle B (11); nucleocytoplasmic transport complex (4); septin complex (19); SCAR complex (13); Ndc80 complex (3); Rad17 RFC-like complex (1); haptoglobin-hemoglobin complex (3); filamentous actin (8); mismatch repair complex (4); piccolo histone acetyltransferase complex (1); protein-DNA complex (70); protein-lipid complex (10); DNA recombinase mediator complex (4); CAF-1 complex (3); TSC1-TSC2 complex (4); BBSome (5); Seh1-associated complex (6); MKS complex (8); ESCRT complex (23); growth factor complex (1); MCM complex (7); signaling receptor complex (187); RAVE complex (1); apoptosome (1); Ski complex (2)
